Organism: Mus musculus
Source: Gene Ontology annotations
Aspect: biological process
Evidence codes: IDA direct assay; IMP mutant phenotype

Genes annotated directly (5):
- Gli3 (GLI-Kruppel family member GLI3): acts upstream of or within, IMP PMID:22841643
- Kdr (kinase insert domain protein receptor): acts upstream of or within, IMP PMID:22886301
- Tnn (tenascin N): involved in, IDA PMID:17395156
- Kat2a (K(lysine) acetyltransferase 2A): involved in, IMP PMID:30424580
- Lox (lysyl oxidase): acts upstream of or within, IMP PMID:21665949

Complexes and other annotated entities (1):
- Tenascin-W complex: involved in, IDA PMID:17395156

Further genes annotated to more specific terms (8):
Bglap, Bglap2, Dspp, Ggcx, Ghrl, Rgn, Tapt1, Tmem119

GO term: regulation of bone development
Any process that modulates the frequency, rate or extent of bone development.
Identifier: GO:1903010
Parent terms: is a regulation of multicellular organismal development
Regulates: regulates bone development
Child terms with annotated genes: negative regulation of bone development (5); positive regulation of bone development (3)
